GO term: chitin binding
Species: Candida dubliniensis CD36
Database: Gene Ontology annotations
Description: Binding to chitin, a linear polysaccharide consisting of beta-(1->4)-linked N-acetyl-D-glucosamine residues.
Identifier: GO:0008061
Parent terms: is a carbohydrate derivative binding
Aspect: molecular function
Evidence codes: IEA electronic annotation

Genes annotated directly (1):
- CHT4 (putative chitinase): enables, IEA
